Organism: Homo sapiens
Source: KEA3, GTEx.coexp library
Content: genes co-expressed with the kinase across GTEx samples

Co-expressed genes (300):
BCAN, DLGAP3, JAKMIP2, PIANP, FAIM2, MAGI2, VAC14-AS1, FBXL16, NCAM1, ITM2C, NRSN1, GABRG1, C18orf32, ZDHHC22, MTSS2, CHST10, KCNIP1, TMOD2, NAT14, PALM, NACC2, NRG3, SLC25A18, ATAT1, NDRG2,
ABHD8, SLC6A1, SEPTIN3, TMEM132A, EPB41L1, PPP2R2B, ATP9A, SLC1A3, LINC01114, DSCAM, ABI2, PANTR1, DEAF1, GRID1, ASTN1, MAP6, ATP1A2, ADGRB3, FAM171B, IGIP, TCEAL7, WASF3, WDFY3-AS2, POU3F3, MDGA2,
CDH4, DPYSL2, ATCAY, ATP6V0E2, SLC9A6, ASIC1, HEPACAM, FAM219A, CSRNP3, NIM1K, BRINP1, C12orf76, IL17D, YWHAE, GNAZ, MAP1A, SOX2, JPH4, SNN, HSD11B1L, PEA15, NDP, GRIK4, ASPHD1, TSPAN7,
GDI1, JAKMIP1, RASL10A, STMN3, ADGRB2, CDIP1, LSAMP, TPPP, DIPK1C, CA11, SFXN5, STOX1, GDAP1, AMZ1, ENHO, POU3F2, GDF11, ARHGEF9, DCX, FAM107A, DDAH1, NGRN, PRNP, ZNF428, POLR3H,
BRD3OS, APC2, NCS1, TTBK1, DPF1, RAB6B, ATP1B2, GRIA3, GABBR1, CLIP2, PPP2R2C, MIR9-2HG, KBTBD11, SLITRK2, BRINP2, GPR37L1, ABR, DLG4, SNX32, KCNK4, ADORA1, AIFM3, BRSK1, SMIM45, CACNG7,
KCNQ3, TMEFF1, GNAO1, RIMS4, CORO2B, NYAP1, FAM171A1, ADGRB1, CPNE6, NCAM2, ARHGEF26-AS1, CSPG5, CEP15, MEGF10, NR2E1, CSMD2, FMN2, B3GAT1, TAGLN3, CTXN1, NRSN2, CYP46A1, RGS20, LMTK3, BEX4,
ASPNAT, GPRC5B, METRN, NCAN, GET1, LIX1, FAM181B, KIAA0319, MIR9-1HG, HABP4, PACSIN1, RUNDC3A, SYT5, ELFN2, TSR2, CDH20, KIF1A, PSD, FAM168A, MEGF8, SNTG1, VSTM2B, AHCYL1, DTNA, GABRA2,
THRA, MORN4, DNAL1, AQP4, PTPRA, NLGN3, TTYH1, FOXG1, SYT11, PRKACB, CADM2, B4GAT1, GRM3, REEP2, ANKS1B, ADCYAP1R1, CDK5, LINC01122, FBLL1, AJAP1, TNR, DLL3, OBI1-AS1, OLIG2, RAB40B,
GDF1, LINC00641, TCEAL2, NOVA2, HCN2, MRFAP1, IDS, SLC1A2, SCG3, NPAS3, JPH3, PPFIA2, KCNJ10, KIF5C, SERP2, MMP17, FBXO2, CELF5, PHYHIPL, GRIA2, SCD5, CTNND2, ITPK1, CACNG4, GPM6B,
TMEM121, BAALC, HHIPL1, FXYD7, BAIAP2-DT, PCYT1B, ARL3, MAP3K10, MT3, SLC25A23, LANCL2, LGI1, KIRREL3, PTPRZ1, MLC1, OMG, CPE, DLG2, SLC35F1, PPP2CB, APBA1, PNMA2, CRB2, NTSR2, PLPPR3,
CRB1, CIT, NECAB2, CEND1, RNF208, PLPPR1, NTRK2, BEX2, ALDOC, LRRTM2, TUBB2B, PSD2, CCDC106, CSMD3, BRINP3, B4GALNT4, NKAIN4, GPC5, ADCY8, LHFPL3, MED29, SORCS3, CTNNA2, LRRC4C, NORAD,
ARNT2, MMD2, VXN, LRRC7, NECAB1, ARF3, PAAF1, CHST1, MAPK10, PCDH9, CLIP3, C2orf80, PHACTR3, ACBD7, LYPD1, PLPPR5, GRIN1, LRRC4B, AGAP1, TMEM271, GAREM2, CASKIN1, SHISA7, PDZD4, SNPH

Kinase: DCLK2 (doublecortin like kinase 2)
